ONECUT1 (one cut homeobox 1)
Homo sapiens, TransmiR v3, ChIP-seq

Level 1: binding at a predicted promoter (195):
hsa-let-7a-2, hsa-let-7c, hsa-mir-100, hsa-mir-101-2, hsa-mir-10396a, hsa-mir-10396b, hsa-mir-10399, hsa-mir-10401, hsa-mir-10522, hsa-mir-10525, hsa-mir-10526, hsa-mir-10a, hsa-mir-1199, hsa-mir-1203, hsa-mir-12117, hsa-mir-12128, hsa-mir-12136, hsa-mir-124-2, hsa-mir-1244-3, hsa-mir-1248, hsa-mir-1258, hsa-mir-125b-1, hsa-mir-125b-2, hsa-mir-1267, hsa-mir-1276,
hsa-mir-1278, hsa-mir-128-2, hsa-mir-1283-2, hsa-mir-1284, hsa-mir-1303, hsa-mir-1304, hsa-mir-130b, hsa-mir-135b, hsa-mir-140, hsa-mir-143, hsa-mir-145, hsa-mir-1469, hsa-mir-1538, hsa-mir-181a-2, hsa-mir-181b-2, hsa-mir-1825, hsa-mir-216a, hsa-mir-216b, hsa-mir-217, hsa-mir-2909, hsa-mir-29b-2, hsa-mir-29c, hsa-mir-301b, hsa-mir-3117, hsa-mir-3134,
hsa-mir-3145, hsa-mir-3151, hsa-mir-3159, hsa-mir-3161, hsa-mir-3174, hsa-mir-3181, hsa-mir-3183, hsa-mir-3193, hsa-mir-3198-2, hsa-mir-361, hsa-mir-3620, hsa-mir-3622a, hsa-mir-3648-1, hsa-mir-3648-2, hsa-mir-3666, hsa-mir-3668, hsa-mir-3678, hsa-mir-3682, hsa-mir-3688-2, hsa-mir-3927, hsa-mir-3938, hsa-mir-3941, hsa-mir-424, hsa-mir-4296, hsa-mir-4302,
hsa-mir-4304, hsa-mir-4313, hsa-mir-4323, hsa-mir-4434, hsa-mir-4442, hsa-mir-4444-1, hsa-mir-4452, hsa-mir-4468, hsa-mir-4472-1, hsa-mir-4479, hsa-mir-4486, hsa-mir-4521, hsa-mir-4636, hsa-mir-4637, hsa-mir-4644, hsa-mir-4665, hsa-mir-4674, hsa-mir-4678, hsa-mir-4681, hsa-mir-4685, hsa-mir-4720, hsa-mir-4728, hsa-mir-4738, hsa-mir-4743, hsa-mir-4747,
hsa-mir-4762, hsa-mir-4768, hsa-mir-4776-2, hsa-mir-4793, hsa-mir-4796, hsa-mir-4801, hsa-mir-483, hsa-mir-492, hsa-mir-4999, hsa-mir-5004, hsa-mir-5009, hsa-mir-503, hsa-mir-5094, hsa-mir-516a-1, hsa-mir-516a-2, hsa-mir-519a-2, hsa-mir-548a-1, hsa-mir-548a-3, hsa-mir-548d-1, hsa-mir-548h-5, hsa-mir-548k, hsa-mir-548t, hsa-mir-5584, hsa-mir-562, hsa-mir-563,
hsa-mir-568, hsa-mir-5685, hsa-mir-5694, hsa-mir-5702, hsa-mir-574, hsa-mir-580, hsa-mir-582, hsa-mir-589, hsa-mir-593, hsa-mir-603, hsa-mir-604, hsa-mir-6072, hsa-mir-6085, hsa-mir-609, hsa-mir-6132, hsa-mir-617, hsa-mir-618, hsa-mir-621, hsa-mir-628, hsa-mir-632, hsa-mir-635, hsa-mir-6505, hsa-mir-651, hsa-mir-661, hsa-mir-671,
hsa-mir-6721, hsa-mir-6724-1, hsa-mir-6724-2, hsa-mir-6724-3, hsa-mir-6724-4, hsa-mir-6755, hsa-mir-6760, hsa-mir-6769a, hsa-mir-6772, hsa-mir-6779, hsa-mir-6801, hsa-mir-6833, hsa-mir-6839, hsa-mir-6842, hsa-mir-6843, hsa-mir-6862-1, hsa-mir-6862-2, hsa-mir-6875, hsa-mir-6877, hsa-mir-6883, hsa-mir-6886, hsa-mir-6889, hsa-mir-7-3, hsa-mir-7107, hsa-mir-718,
hsa-mir-7704, hsa-mir-7844, hsa-mir-7845, hsa-mir-8062, hsa-mir-8065, hsa-mir-8076, hsa-mir-8085, hsa-mir-8086, hsa-mir-8485, hsa-mir-873, hsa-mir-876, hsa-mir-885, hsa-mir-9-2, hsa-mir-9-3, hsa-mir-922, hsa-mir-938, hsa-mir-95, hsa-mir-9898, hsa-mir-9900, hsa-mir-99a

Level 2: binding at a promoter supported by high-throughput data (52):
- hsa-mir-2355
- hsa-mir-122
- hsa-mir-196b
- hsa-mir-1254-1
- hsa-mir-4642
- hsa-mir-3662
- hsa-mir-1914
- hsa-mir-4785
- hsa-mir-5187
- hsa-mir-6856
- hsa-mir-6717
- hsa-mir-3163
- hsa-mir-630
- hsa-mir-499a
- hsa-mir-149
- hsa-mir-4659a
- hsa-mir-5591
- hsa-mir-147b
- hsa-mir-8055
- hsa-mir-4312
- hsa-mir-647
- hsa-mir-6764
- hsa-mir-192
- hsa-mir-1915
- hsa-mir-3943
- hsa-mir-3153
- hsa-mir-1539
- hsa-mir-33a
- hsa-mir-7113
- hsa-mir-558
- hsa-mir-6888
- hsa-mir-340
- hsa-mir-1908
- hsa-mir-4691
- hsa-mir-6754
- hsa-mir-4646
- hsa-mir-4723
- hsa-mir-4673
- hsa-mir-6841
- hsa-mir-6729
- hsa-mir-5682
- hsa-mir-194-2
- hsa-mir-4699
- hsa-mir-301a
- hsa-mir-4485
- hsa-mir-548b
- hsa-mir-3652
- hsa-mir-4528
- hsa-mir-3136
- hsa-mir-454
- hsa-mir-3646
- hsa-mir-34a
